RFX1 (regulatory factor X1)
Homo sapiens, ChEA3 tissue library, upper GI

Content: genes co-expressed with the factor in samples of this tissue

Co-expressed genes (300):
POGLUT2, RPL34P1, GS1-124K5.2, HMGB1P41, SCAND1, C11orf98, PLEKHJ1, RPS20P22, AHI1, TRAV39, BTN2A3P, RP11-420H19.3, NRBF2P4, RBM17P3, ZNF584, NDUFB1P2, CYP51A1P3, RP11-235D19.2, NR2C1, BTG3P1, RP11-241F15.10, CTCFL, POTEB3, AC017081.1, AC017081.3,
AC012671.2, RPS20P24, POLE4, CFAP144P1, PLCH1, RP11-306I1.1, APOC1P1, RP11-624J6.2, RP11-404O13.4, PPIAL4A, FAM238B, SMIM30, TCF24, RP3-347M6.1, ATP6AP1, METTL21A, MYADML, SLC6A2, RPL12P16, SPIB, CREB5, HAS2, CLEC2D, RPS7P14, PRDX4,
NUP42, TNFRSF25, CCDC200, FAM153A, PI4KAP2, ZNF738, MTCYBP14, LLPAC-136A2.1, RP11-395M19.1, MTND2P11, RP11-504P24.5, RPL12P23, C19orf25, ZCRB1, RFX4, APOC1, LRRC37A7P, SERPINA12, FAU, CXCL12, SPMIP4, SSBP2, SURF2, MDK, FABP2,
FAM120B, NMUR1, GPATCH1, C16orf86, TCEAL8, LOC102724594, RPS25, TRIM9, NTF3, RP11-162A12.3, DAD1, ZNF540, MOG, RP1-296G17.3, IMP3, BRI3BPP1, FMNL2, SEC61B, WSB1, FRG1GP, ERMARD, RIMKLBP2, UQCRH, RPS4XP23, AC254788.1,
TMEM39B, PABPC1P3, HES1, TMEM156, CHKB, SHCBP1L, MARCHF9, HMGN1, ATP5MC2, TMEM161A, CNTNAP1, RPL28, TFPT, POFUT4, CCDC138, YTHDC1, NCKAP5, AL136097.1, NOP56P1, RECK, TMEM91, AC073333.1, MANEA, ZSCAN4, EMP3,
CRYBB3, ALKAL2, ZNF300P1, RP11-290L1.4, SPON2, PRSS54, RP11-727F15.14, FCRL1, ZKSCAN7, NUP85, AC073465.3, RPS10P20, PMPCB, NDUFA6, RPL11, RCN3, CLVS1, ARL3, LRGUK, GSTM2, H3P6, RP5-859M6.1, FBLN1, LAPTM4A, CERT1,
MIOX, HEATR6, CXCR5, NDUFS3, PRSS36, RPS13, SLC35E2A, RHEB, EGFL8, NDUFB11, C1orf52, ZNF329, TNRC6A, CDKL1, NDUFB7, FANCD2OS, DNAJC25-GNG10, SEPTIN14P19, RPSAP36, CDH12P4, RP3-342P20.2, HOXA6, RPL30, ZNF415, RPL39,
MYCBPAP, CLEC4C, AC010677.5, CLEC4M, MAP2K4P1, SLITRK6, C1orf54, AC011380.8, SLC25A16, BTNL2, HINFP, ZSCAN18, UQCRHL, ACRV1, WNT5B, NAXD, OST4, NDUFA11, ELP6, FXYD1, HSPA1B, PLA2G12A, CELA2A, RPL18AP3, BCORL1,
EPN2, RPL31P61, RAB34, AURKB, C10orf143, VCPKMT, KCNB2, RBM8A, POLR2G, ZBTB8B, ZCCHC9, RTBDN, MATN2, PCCB, RP11-974F13.1, CLEC3A, FOXH1, CDH12P1, CDH12P3, RP11-974F13, NT5C3A, RTCA, CKLF, SOWAHD, BGLAP,
MFAP4, RPSA2, REX1BD, RPL5P11, MTND6P3, TCEAL9, TIMP1, UNC13C, IGDCC4, COX8A, NPHP3-ACAD11, MTND4P30, TRIM73, ZNF606, IRGM, RP3-455J7.3, ZNF587P1, RP11-344P13.3, RBP1, SRRM1, RHBDF2, FBXO42, PNRC2, ORC6, VKORC1,
EDF1, PALM, ANKDD1A, ZNF333, ZNF721, PRAMEF14, GPR137, AC107081.1, ATAD5, CEP135, RPL10P3, CEP78, TIMM8B, LY6G5C, MTDH, RP11-108M9.5, AC109486.1, COPS9, UBXN2A, ANAPC4, KIAA0319L, ELMOD3, RPS27, LSM8, SMIM3,
IFITM3, RP11-270C12.3, FCRL2, FXYD6, NDUFA13, ARGFXP1, RPS15, SFT2D1, KIF20B, PES1P2, RP11-734J24.1, RP11-730A19.5, FAM110B, LRRC56, ZNF215, STAG3L3, MYOZ2, AP000361.2, DSE, RPL18, ZNHIT6, C2orf68, CNTLN, ARHGAP30, CLDN11
